Organism: Homo sapiens
Source: Comparative Toxicogenomics Database

Marker or mechanism genes (5):
- ACSL4 (acyl-CoA synthetase long chain family member 4): PMID 15108178
- C9 (complement C9): PMID 11359403
- CAMP (cathelicidin antimicrobial peptide): PMID 35926563
- COL2A1 (collagen type II alpha 1 chain): PMID 25194622, 27028940
- XRCC1 (X-ray repair cross complementing 1): PMID 24594932

Disease: Erythema
Identifier: MESH:D004890
